Organism: Homo sapiens
Source: ChEA3 tissue library, hematopoietic
Content: genes co-expressed with the factor in samples of this tissue

Co-expressed genes (300):
SAG, BCL7C, RP11-153I24.5, IGHVII-30-43, CHST12, SYTL2, AC156455.2, GLCE, FAM228B, FGF13, EYA4, DGKB, INSL6, STK3, WDPCP, ZNF471, RP11-536C10.3, KIFC3, UNC80, RPAP2, RP11-551L14.4, NR1I3, RBFA, KLHL33, AACS,
MYORG, MYO10, STEEP1, CYB5R4, NLRP13, PPARGC1A, CCDC90B, BARX2, LTO1, SLC14A2, ZNF519, RP11-286N22.8, SLC35E3, RP11-325O24.2, ZNF554, VGLL3, NALCN, TEX13C, ADAMTSL3, GPR157, SLC22A25, RP11-327P2.7, EFCAB3, FRK, DEPDC1B,
NKAP, RP11-402K9.1, RP5-1000K24.2, MIPOL1, AL023806.1, C8orf34, TNFRSF19, FAM221A, ZSWIM1, TMEM212, GSDMA, RP11-10O17.1, ZNF70, PTPN3, TLCD2, SCD5, CP, TMEM266, KIAA1328, OR10J8P, INTU, AMN1, ACSM2B, NME7, RP11-38O23.4,
RP11-333E13.4, CDC20B, SLC19A3, PCDHA4, MRPS5, PEX26, CFAP54, ABCA9, ZBTB8B, CACNA1A, AC006335.11, RP11-606M12.1, MARCHF1, SLC46A1, PTPN14, RP11-217O12.1, SLC2A11, SCN3A, KLRD1, RP11-570L14.1, NBPF15, TPD52L1, HNF4G, ADCY2, CNDP1,
HTN1, ZNF486, NEGR1, SPPL2A, TLR7, ETFBKMT, TNFRSF9, GPR19, STOML1, KMO, KCNH6, UBE2D4, RP1, SHISA9, PIGP, EVI5, PLD5, GNRHR2, SNX14, NOPCHAP1, CALHM5, SUMF1, DCP1A, LRMDA, ERBB4,
TSHZ2, IFT22, RAD51D, SSTR2, ARHGAP22, SHANK1, DNAH9, ENSAP1, ADH1B, IL21, L2HGDH, C2orf81, WTIP, HYAL4, GFAP, DAPK2, CHAF1B, KCNJ6, ZNF793, STAP2, PDCL3P3, BTN3A2, C4orf36, CFAP221, USP44,
DAAM2, ZC3H11D, ZNF429, MCF2L2, GALNTL5, FAAP20, MOSPD2, PDE11A, GEMIN6, FAM47E, CDKL5, FOXK1, ARHGAP28, RP11-849H4.2, ECT2L, HINFP, EMP2, UTS2B, COL20A1, HNRNPA1P54, APELA, CHST9, RP11-111M22.2, MYO15A, SLC38A8,
PDE1C, RPS6KL1, TMEM192, FCRL3, LIMK1, SLC26A11, CYP3A5, FBXO15, RP11-22C11.1, CCDC125, GRAMD4P3, NUDT9, KCNV1, TEX9, ZFR2, ADGRG2, LRRC57, MGAT4C, TMEM106B, KCNG1, NUPR1, NEBL, RP11-310N16.1, CACNG8, RILPL1,
ZNF383, RMDN1, PKD1L2, TFPI, CSPG4P12, DAW1, RP11-65E10.1, ARL10, HACD3, MARVELD2, RDH16, C15orf40, ZNF273, GCNT3, SPDYE5, TPMT, PDE6A, OR7D2, DENND2C, ERBB2, DMBX1, CDH7, ATP10B, BCAS4, CATSPERG,
OR4F28P, KIAA2012, CADPS, STARD10, AC008072.1, CMC2, SULT1B1, PCDHB1, AVIL, SBK1, RP11-301G19.2, RBM22P2, COPS7B, GRIK2, ZNF556, C5AR2, LRWD1, SLC4A8, KRT20, LIPG, RP11-427P5.2, CYS1, DOCK8-AS1, SORCS1, RIMS2,
BICRA, CHFR, NPAP1, ZKSCAN3, PTGIR, TMPRSS7, CALN1, KYNU, FBXO27, RP5-1063M23.3, TRABD2A, RPH3A, KCNB1, FBXL18, FAM153B, TOGARAM1, SLC36A2, CA5A, MTCO1P56, SOX13, SERPINA10, SCGB3A2, NAV3, RP11-529A4.5, FGFR1OP2P1,
FAM177A1, USP8, RP11-313C15.2, CTD-2028E8.1, YIPF4, SLC25A53, AC068135.1, ZNF43, GHR, RP11-577N1.2, DYNAP, CCDC122, OPRD1, FBXO44, C2orf92, H2BC26, CNKSR3, PDE4C, KREMEN1, MARVELD3, TMEM45A, DMKN, ZNF571, A2ML1, MTND2P12

Transcription factor: PKNOX1 (PBX/knotted 1 homeobox 1)
